Organism: Rattus norvegicus
Source: Gene Ontology annotations
Aspect: biological process
Evidence codes: IBA biological aspect of ancestor; IEA electronic annotation; ISO sequence orthology; ISS sequence or structural similarity

Genes annotated directly (9):
- Dkc1 (dyskerin pseudouridine synthase 1): involved in, IBA
- Pus1 (pseudouridine synthase 1): involved in, IBA; ISO
- Pus7 (pseudouridine synthase 7): involved in, ISO
- Pus7l (pseudouridine synthase 7 like): involved in, ISO
- Rpusd2 (RNA pseudouridine synthase domain containing 2): involved in, IEA; ISO
- Rpusd3 (RNA pseudouridine synthase D3): involved in, IEA; ISO
- Rpusd4 (RNA pseudouridine synthase D4): involved in, IEA; ISO
- Trub1 (TruB pseudouridine synthase family member 1): involved in, ISS; IBA; ISO
- Trub2 (TruB pseudouridine synthase family member 2): involved in, IBA; ISO

GO term: mRNA pseudouridine synthesis
The intramolecular conversion of uridine to pseudouridine in an mRNA molecule.
Identifier: GO:1990481
Synonyms: mRNA pseudouridylation
Parent terms: is a pseudouridine synthesis; is a mRNA modification
